Organism: Homo sapiens
Source: Harmonizome dataset GO Biological Process Annotations 2025
Set type: biological process
Association: gene-biological process associations from curated gene annotations
Measurement: association by literature curation

Genes (38):
- JMJD6 (jumonji domain containing 6, arginine demethylase and lysine hydroxylase)
- KAT8 (lysine acetyltransferase 8)
- CDK11B (cyclin dependent kinase 11B)
- IWS1 (interacts with SUPT6H, CTD assembly factor 1)
- TIA1 (TIA1 cytotoxic granule associated RNA binding protein)
- DHX9 (DExH-box helicase 9)
- MAGOHB (mago homolog B, exon junction complex subunit)
- SRPK2 (SRSF protein kinase 2)
- LARP7 (La ribonucleoprotein 7, transcriptional regulator)
- HNRNPK (heterogeneous nuclear ribonucleoprotein K)
- QKI (QKI, KH domain containing RNA binding)
- AHCYL1 (adenosylhomocysteinase like 1)
- RBM23 (RNA binding motif protein 23)
- SRSF3 (serine and arginine rich splicing factor 3)
- ZFP36L1 (ZFP36 like 1 zinc finger CCCH-type)
- CDK9 (cyclin dependent kinase 9)
- RBM8A (RNA binding motif protein 8A)
- HDAC7 (histone deacetylase 7)
- RBM20 (RNA binding motif protein 20)
- SRPK3 (SRSF protein kinase 3)
- CWC22 (CWC22 spliceosome associated protein)
- CPEB1 (cytoplasmic polyadenylation element binding protein 1)
- SAFB (scaffold attachment factor B)
- SRSF10 (serine and arginine rich splicing factor 10)
- YTHDC1 (YTH N6-methyladenosine RNA binding protein C1)
- SRPK1 (SRSF protein kinase 1)
- METTL16 (methyltransferase 16, RNA N6-adenosine)
- CDK11A (cyclin dependent kinase 11A)
- SRRM1 (serine and arginine repetitive matrix 1)
- ALKBH5 (alkB homolog 5, RNA demethylase)
- SON (SON DNA and RNA binding protein)
- RBM39 (RNA binding motif protein 39)
- PTCD2 (pentatricopeptide repeat domain 2)
- SUPT6H (SPT6 homolog, histone chaperone and transcription elongation factor)
- NCBP1 (nuclear cap binding protein subunit 1)
- SLTM (SAFB like transcription modulator)
- SF1 (splicing factor 1)
- SAFB2 (scaffold attachment factor B2)

Set: regulation of mRNA processing
Any process that modulates the frequency, rate or extent of mRNA processing, those processes involved in the conversion of a primary mRNA transcript into a mature mRNA prior to its translation into polypeptide. (Gene Ontology, GO_0050684)
Link: http://amigo.geneontology.org/amigo/term/GO:0050684
